Organism: Mus musculus
Source: miEAA, miRWalk GO mature

microRNAs (15):
mmu-let-7b-5p, mmu-miR-124-3p, mmu-miR-128-3p, mmu-miR-133a-3p, mmu-miR-17-5p, mmu-miR-181a-5p, mmu-miR-1a-3p, mmu-miR-223-3p, mmu-miR-26a-5p, mmu-miR-340-5p, mmu-miR-34a-5p, mmu-miR-34b-5p, mmu-miR-362-5p, mmu-miR-425-5p, mmu-miR-9-5p

microRNA set: GO0045214 sarcomere organization
